Relations of Homo sapiens SLX9 in curated interaction databases, through Pathway Commons

SLX9 interacts with AATF (BioGRID) [PMID 31363146]; ACKR2 (BioGRID) [PMID 33961781]; ANAPC15 (BioGRID) [PMID 33961781]; APLNR (BioGRID) [PMID 33961781]; ARHGEF25 (IntAct/BioGRID) [PMID 32203420]; ATAD2 (BioGRID) [PMID 34780483]; ATF3 (BioGRID) [PMID 34780483]; ATRX (BioGRID) [PMID 34780483]; BCL7A (BioGRID) [PMID 35831314]; BSND (BioGRID) [PMID 33961781]; BUD23 (BioGRID) [PMID 35271311]; BYSL (IntAct/BioGRID) [PMID 26186194, 28514442, 33961781, 35271311]; CABCOCO1 (BioGRID) [PMID 33961781]; CASP8 (IntAct) [PMID 34591642]; CBX3 (BioGRID) [PMID 34079125]; CCNF (BioGRID) [PMID 33729478]; CENPA (BioGRID) [PMID 34079125]; CENPC (BioGRID) [PMID 34780483]; CLUAP1 (BioGRID) [PMID 29615496]; COL8A1 (BioGRID) [PMID 33961781]; COX8A (BioGRID) [PMID 34079125]; CSNK1E (BioGRID) [PMID 34780483, 35271311]; DCPS (BioGRID) [PMID 29478914]; DDRGK1 (BioGRID) [PMID 32807901]; DDX23 (BioGRID) [PMID 34079125].
SLX9 interacts with DDX54 (BioGRID) [PMID 34780483]; DHX37 (BioGRID) [PMID 35271311]; DHX40 (BioGRID) [PMID 34079125]; DIMT1 (BioGRID) [PMID 35271311]; DNAJB6 (BioGRID) [PMID 33957083]; EFTUD2 (BioGRID) [PMID 28515276]; EMG1 (BioGRID) [PMID 34780483]; EWSR1 (BioGRID) [PMID 24999758]; EZR (IntAct/BioGRID) [PMID 29568061]; FAM177A1 (IntAct/BioGRID) [PMID 26186194, 28514442]; FBL (BioGRID) [PMID 34079125]; FBXW7 (BioGRID) [PMID 33658012]; FGD1 (IntAct/BioGRID) [PMID 32203420]; FGF3 (IntAct/BioGRID) [PMID 28514442]; FGFBP1 (BioGRID) [PMID 33961781]; FOXA1 (BioGRID) [PMID 27926873, 30572598]; FOXM1 (BioGRID) [PMID 34780483]; FOXQ1 (IntAct/BioGRID) [PMID 25609649]; GOLGA2 (IntAct/BioGRID) [PMID 25416956, 31515488]; GOLGA6L9 (IntAct/BioGRID) [PMID 32296183]; GRN (BioGRID) [PMID 26186194, 33961781]; GTF3C3 (BioGRID) [PMID 34780483]; H1-4 (BioGRID) [PMID 33961781]; H2BC10 (BioGRID) [PMID 34079125]; H2BC4 (BioGRID) [PMID 34079125].
SLX9 interacts with H2BC6 (BioGRID) [PMID 34079125]; H2BC7 (BioGRID) [PMID 34079125]; H2BC8 (BioGRID) [PMID 34079125]; H3-3A (BioGRID) [PMID 36089195]; H3-3B (BioGRID) [PMID 36089195]; H3C1 (BioGRID) [PMID 36089195]; H3C10 (BioGRID) [PMID 36089195]; H3C11 (BioGRID) [PMID 36089195]; H3C12 (BioGRID) [PMID 36089195]; H3C2 (BioGRID) [PMID 36089195]; H3C3 (BioGRID) [PMID 36089195]; H3C4 (BioGRID) [PMID 36089195]; H3C6 (BioGRID) [PMID 36089195]; H3C7 (BioGRID) [PMID 36089195]; H3C8 (BioGRID) [PMID 36089195]; H4C1 (BioGRID) [PMID 30804502]; H4C11 (BioGRID) [PMID 30804502]; H4C12 (BioGRID) [PMID 30804502]; H4C13 (BioGRID) [PMID 30804502]; H4C14 (BioGRID) [PMID 30804502]; H4C15 (BioGRID) [PMID 30804502]; H4C16 (BioGRID) [PMID 30804502]; H4C2 (BioGRID) [PMID 30804502]; H4C3 (BioGRID) [PMID 30804502]; H4C4 (BioGRID) [PMID 30804502].
SLX9 interacts with H4C5 (BioGRID) [PMID 30804502]; H4C6 (BioGRID) [PMID 30804502]; H4C8 (BioGRID) [PMID 30804502]; H4C9 (BioGRID) [PMID 30804502]; HNRNPH1 (BioGRID) [PMID 26760575]; HULC (BioGRID) [PMID 32572027]; IL13RA2 (IntAct/BioGRID) [PMID 28514442]; INCENP (BioGRID) [PMID 34780483]; ING3 (BioGRID) [PMID 33961781]; ITFG1 (BioGRID) [PMID 25437307]; JUN (BioGRID) [PMID 34780483]; KIF23 (BioGRID) [PMID 31586073]; KMO (BioGRID) [PMID 33961781]; KRR1 (BioGRID) [PMID 33961781]; LAIR1 (BioGRID) [PMID 33961781]; LAMP1 (IntAct/BioGRID) [PMID 28514442]; LARP7 (BioGRID) [PMID 29845934]; LAS1L (BioGRID) [PMID 34780483]; LDHB (BioGRID) [PMID 34780483]; LIN28A (BioGRID) [PMID 33961781]; LINC02910 (BioGRID) [PMID 33961781]; LTV1 (BioGRID) [PMID 34780483, 35271311]; MAFB (BioGRID) [PMID 31822558]; MAST1 (IntAct/BioGRID) [PMID 32707033]; MME (IntAct) [PMID 23289620].
SLX9 interacts with MTG2 (BioGRID) [PMID 33961781]; MYBL2 (BioGRID) [PMID 34780483]; MYC (BioGRID) [PMID 29467282, 30415952, 35013218]; MYCN (BioGRID) [PMID 35013218]; NAP1L5 (BioGRID) [PMID 26186194]; NEUROG3 (IntAct/BioGRID) [PMID 28514442]; NFX1 (BioGRID) [PMID 31059266]; NIFK (BioGRID) [PMID 34079125]; NOB1 (BioGRID) [PMID 35271311]; NOC4L (BioGRID) [PMID 35271311]; NOL10 (BioGRID) [PMID 34780483]; NOL9 (BioGRID) [PMID 34780483]; NOP14 (BioGRID) [PMID 34780483, 35271311]; NOP56 (BioGRID) [PMID 34079125]; NPLOC4 (BioGRID) [PMID 35271311]; PARN (BioGRID) [PMID 29395067, 34780483, 35271311]; PARP1 (BioGRID) [PMID 34079125]; PICK1 (IntAct/BioGRID) [PMID 32296183]; PNO1 (BioGRID) [PMID 35271311]; POLR1G (BioGRID) [PMID 34079125]; PSENEN (BioGRID) [PMID 33961781]; PYHIN1 (BioGRID) [PMID 28077445]; RAF1 (BioGRID) [PMID 36244648]; RBM28 (BioGRID) [PMID 34780483]; RBM4B (BioGRID) [PMID 33961781].
SLX9 interacts with RBMX2 (BioGRID) [PMID 34780483]; RECQL4 (BioGRID) [PMID 29229926]; RPL31 (BioGRID) [PMID 34079125]; RPS11 (BioGRID) [PMID 35271311]; RPS16 (BioGRID) [PMID 33961781]; RPS19 (BioGRID) [PMID 33961781]; RPS24 (BioGRID) [PMID 34079125]; RPS6 (BioGRID) [PMID 34079125]; RRP12 (BioGRID) [PMID 34780483, 35271311]; S100B (BioGRID) [PMID 33961781]; SCARA3 (BioGRID) [PMID 26186194]; SERBP1 (BioGRID) [PMID 33961781]; SGCA (BioGRID) [PMID 33961781]; SIRT1 (BioGRID) [PMID 34780483]; SMC5 (IntAct) [PMID 36373674]; TERF2IP (BioGRID) [PMID 34079125]; TES (BioGRID) [PMID 28378594]; TEX29 (IntAct/BioGRID) [PMID 26186194, 28514442]; TNFRSF10C (BioGRID) [PMID 33961781]; TNPO1 (BioGRID) [PMID 34780483, 35271311]; TNPO2 (BioGRID) [PMID 34780483]; TRIM25 (BioGRID) [PMID 29117863]; TRMT112 (BioGRID) [PMID 35271311]; TSR1 (BioGRID) [PMID 35271311]; UBE2O (BioGRID) [PMID 36273042].
SLX9 interacts with UTP14A (BioGRID) [PMID 34780483, 35271311]; WDR76 (BioGRID) [PMID 34780483]; XPO1 (BioGRID) [PMID 26673895]; YWHAH (BioGRID) [PMID 35271311]; ZBTB4 (BioGRID) [PMID 34780483]; ZCCHC9 (BioGRID) [PMID 34780483]; ZDHHC17 (IntAct/BioGRID) [PMID 24705354]; ZNF106 (BioGRID) [PMID 34780483]; ZNF330 (BioGRID) [PMID 34079125]; ZNF746 (BioGRID) [PMID 25315684]; ZPLD1 (IntAct/BioGRID) [PMID 28514442]; ZRANB1 (BioGRID) [PMID 35944360].